HES4 (Homo sapiens): relations recorded in curated interaction databases

HES4 interacts with ALOX12B (BioGRID) [PMID 33961781]; ATP13A4 (IntAct) [PMID 20195357]; CIT (BioGRID) [PMID 31586073]; CMSS1 (IntAct) [PMID 20195357]; COPG2 (IntAct/BioGRID) [PMID 20195357]; CTSH (BioGRID) [PMID 33961781]; CTSV (BioGRID) [PMID 33961781]; DR1 (IntAct) [PMID 32814053]; EEF1B2 (IntAct) [PMID 20195357]; FCGRT (BioGRID) [PMID 33961781]; GSDMA (BioGRID) [PMID 33961781]; GTF2B (IntAct) [PMID 32814053]; GTF3C3 (IntAct) [PMID 32814053]; HAL (BioGRID) [PMID 33961781]; HSP90AB1 (IntAct) [PMID 20195357]; HTT (IntAct) [PMID 32814053]; KIF5C (IntAct) [PMID 20195357]; KPRP (BioGRID) [PMID 33961781]; LRRIQ1 (IntAct) [PMID 20195357]; LTN1 (IntAct/BioGRID) [PMID 20195357]; MKRN2 (BioGRID) [PMID 32460013]; PAFAH2 (BioGRID) [PMID 33961781]; PCBD1 (IntAct/BioGRID) [PMID 20211142]; PCBD2 (IntAct/BioGRID) [PMID 20211142]; PUS1 (BioGRID) [PMID 33961781].
HES4 interacts with RGS3 (IntAct/BioGRID) [PMID 20195357]; SDR9C7 (BioGRID) [PMID 33961781]; SERPINA12 (BioGRID) [PMID 33961781]; SERPINB3 (BioGRID) [PMID 33961781]; SERPINB8 (BioGRID) [PMID 33961781]; SHMT2 (BioGRID) [PMID 22658674]; SNCA (IntAct) [PMID 32814053]; TARDBP (IntAct) [PMID 32814053]; TGM1 (BioGRID) [PMID 33961781]; TLE1 (BioGRID) [PMID 33961781]; ZC3H13 (IntAct) [PMID 20195357].